Organism: Homo sapiens
Source: Enrichr library ARCHS4 TFs Coexp
Set type: genes whose expression correlates most with the named gene across public RNA-seq samples
Resource: http://amp.pharm.mssm.edu/archs4

Genes (299):
ACD, ADAT3, ADRM1, AIMP2, ALKBH7, ANAPC11, APEX1, APRT, ARF1, ARL2, ARMC6, ATAT1, ATP5F1B, ATP5MC1, ATP5PO, AURKAIP1, BANF1, BCKDHA, BIRC5, BLCAP, BRD3, BUD31, C15orf61, C1QBP, C8orf33,
CCDC124, CCT2, CCT3, CCT4, CCT7, CFAP298, CFL1, CIAO2B, CIAPIN1, CKS1B, CNBP, CNIH4, COA3, COA4, COPE, COPS6, COX5A, COX5B, COX6A1, CRMP1, CSNK2B, CUEDC2, CXADR, CYC1, DCTPP1,
DCUN1D5, DGCR6L, DHPS, DIABLO, DNAJC8, DOLPP1, DPH2, DPM2, DRG1, DTD1, DTYMK, DUSP12, ECH1, EIF2B2, EIF4EBP1, ELOF1, ELP5, EXOSC4, EXOSC5, FARSA, FARSB, FDX2, FEZ1, FLAD1, FLYWCH2,
GADD45GIP1, GPS1, GSTA4, GTF3C6, H3-3B, HDAC2, HMG20A, HNRNPC, HNRNPR, HSD17B10, HSDL1, ILF2, IP6K2, ISYNA1, ITPA, JTB, KEAP1, KIF22, KLHDC3, KRTCAP2, LAGE3, LDHB, LIN37, LSM12P1, LSM4,
LSM7, LTAP1, MACROH2A2, MAD2L2, MAGED2, MAGED4B, MDH2, MEA1, METTL26, MIS18A, MLLT11, MLST8, MRPL10, MRPL11, MRPL12, MRPL15, MRPL16, MRPL21, MRPL27, MRPL28, MRPL34, MRPL38, MRPL4, MRPL51, MRPL57,
MRPS12, MRPS16, MRPS18B, MRPS2, MRPS21, MRPS24, MRPS34, MRTO4, MTCH2, NAA10, NABP2, NARF, NAXE, NCBP2AS2, NDUFA8, NDUFAB1, NDUFB10, NDUFB11, NDUFB7, NDUFB8, NDUFS2, NDUFS6, NDUFS8, NDUFV1, NELFCD,
NEUROD6, NHP2, NKIRAS2, NME1, NONO, NREP, NT5C3B, NTMT1, NUBP2, NUDC, NUP93, NUTF2, PA2G4, PAFAH1B3, PAIP2, PAM16, PARK7, PARP1, PCDHB2, PCMT1, PFDN2, PGAM1, PHB1, PHPT1, PJA1,
PMPCA, PODXL2, POLD2, POLR2E, POLR2F, POLR2G, POLR2J, POP4, POP7, PPIA, PPIL1, PPP2R1A, PRCC, PRDX2, PRMT1, PRMT5, PSMA7, PSMB1, PSMB6, PSMB7, PSMC1P1, PSMC3, PSMD13, PSMD4, PSMD8,
PUF60, R3HCC1, RAE1, RALY, RAN, RANBP1, RBM4, RBM42, RBM8A, RFC2, RNASEH2A, RNF34, RNF5, RNPS1, RP11-343C2.11, RP11-599B13.6, RP11-831H9.11, RPL8, RPP25L, RPUSD3, RTL8A, RUVBL1, SAE1, SAP18, SARS1,
SCAND1, SCNM1, SEC13, SELENOH, SF3A3, SF3B4, SGTA, SLC25A11, SMARCB1, SNAPIN, SNRNP25, SNRNP40, SNRPB, SNRPC, SNRPD2, SNRPD3, SNRPF, SNU13, SPCS2, SRP9, STIP1, STOML2, STRA13, SUMO2, TARBP2,
TBCB, TBCC, TBP, THAP3, THYN1, TMEM101, TMEM11, TMEM147, TMEM161A, TMEM223, TOMM22, TPGS2, TPI1, TRAF2, TRMT112, TRO, TSG101, TUBA1A, TUBA1B, TUBB, TUBB2A, TUBB2B, TUBB2BP1, TUBB3, TUBG1,
TUFM, UBE2L3, UBE2N, UBE2S, UBL7, UNG, UQCR11, UQCRFS1P1, UQCRQ, USP10, USP11, VBP1, VDAC2, VDAC3, VPS25, VTA1, WASF1, WDR18, XTBD1, YIF1B, YWHAE, YWHAQ, ZNF559-ZNF177, ZNF821

Set: VPS72 human tf ARCHS4 coexpression
